Set: hsa-miR-1229
Species: Homo sapiens
Database: Harmonizome dataset TargetScan Predicted Conserved microRNA Targets
Description: microRNA 1229. microRNAs (miRNAs) are short (20-24 nt) non-coding RNAs that are involved in post-transcriptional regulation of gene expression in multicellular organisms by affecting both the stability and translation of mRNAs. miRNAs are transcribed by RNA polymerase II as part of capped and polyadenylated primary transcripts (pri-miRNAs) that can be either protein-coding or non-coding. The primary transcript is cleaved by the Drosha ribonuclease III enzyme to produce an approximately 70-nt stem-loop precursor miRNA (pre-miRNA), which is further cleaved by the cytoplasmic Dicer ribonuclease to generate the mature miRNA and antisense miRNA star (miRNA*) products. The mature miRNA is incorporated into a RNA-induced silencing complex (RISC), which recognizes target mRNAs through imperfect base pairing with the miRNA and most commonly results in translational inhibition or destabilization of the target mRNA. The RefSeq represents the predicted microRNA stem-loop. [provided by RefSeq, Sep 2009] (NCBI Entrez Gene Database, 100302156)
Link: http://www.targetscan.org/cgi-bin/targetscan/vert_70/targetscan.cgi?mirg=hsa-miR-1229
Set type: microRNA
Association: target gene-microRNA associations predicted using conserved miRNA seed sequences
Measurement: association by computational motif search

Genes (221):
KLF4, EPG5, GABRA5, LRRC10, SH2D2A, BRI3, EIF4G2, GABRG2, NDUFB2, CALCB, GYG1, ZNF568, ZFP28, OTUD3, DIO2, EMILIN3, ZSCAN12, KBTBD3, CELF5, TIPE3, WIPF2, BIRC5, YWHAZ, FBXL5, TMEM97,
PIM2, CLCN4, RFFL, DNAAF9, ZFHX4, PGK1, HOXB6, ZNF781, AFF2, SLC35B2, CHD3, CLMP, GPR26, RBSN, HIPK2, C6orf62, MCFD2, NXN, TDRD6, C12orf43, FKBP9, SEMA6C, EBF1, B4GALT4, USF3,
FAM229B, SLC30A8, ZBTB7C, ADAMTSL3, RAB5B, LYSMD1, CDYL, MARCHF3, SDK2, SIK2, BRWD3, FBXO45, SLC24A1, SDHAF1, PPP1R3B, MED13L, KCNH6, CADM1, RAD51D, JARID2, ZNF667, ATP8B2, RFT1, PPM1E, NAA50,
TENT5C, KLF14, SLC11A2, ELF5, AICDA, SOCS7, EPHA8, DNM3, NRIP1, KCNK10, ZKSCAN8, NMNAT2, RIMKLB, CDC42SE1, PAPPA, GRIA2, ZNF367, ZCCHC24, KDM6B, LRRC4, ADAMTS10, UBP1, ZZZ3, CDC42BPB, SOX5,
SP3, ZSCAN30, KCTD5, RPAP3, DDX25, ZNF853, SCUBE2, KSR2, DLGAP4, ETAA1, VPS37D, RUNX1T1, BHLHE40, APC, AHNAK, DGCR2, FAM221B, CDK14, GNL1, CAPN6, WNT1, ZNF420, RPRD1A, KCNA1, CELF2,
DACH1, PGM2L1, HNRNPUL2, VSX2, FJX1, BIRC6, KCTD10, AHI1, AGFG1, CYTH4, ANK2, FOXP4, SETD7, NDE1, FAM222A, CDON, GXYLT1, ILDR2, RBM33, OSER1, PPP1R9B, ZEB1, HES7, TARDBP, TSTD3P,
PFKFB2, NMT1, NOMO3, NOMO1, IL21R, NOMO2, HNRNPUL1, PRKN, RC3H1, FAM135B, BMF, KIAA1549, KPNA4, MTR, RHBDL3, PTGER4, TRIB1, FBXO33, ZNF24, BSN, BHLHE41, NLN, MAPK1, ATXN7L3, DNAJC30,
DLG2, ARHGEF4, CREB1, ATP2B2, AARD, INO80D, MCTS1, TMEM123, PDE4D, LRRC55, CHRM5, RAB3B, PRICKLE2, PIK3R1, DCX, BEND4, ANKRD52, WASHC4, MGAT4A, GOSR2, SH3TC2, GJC1, GFRA1, DUSP16, RORA,
STRN, SP8, NSD1, APBB2, MOBP, IFFO2, KCMF1, CHST3, KMT2D, PALM2AKAP2, EIF4EBP2, LPP, ONECUT2, SSR1, VASH1, SHE, PURB, EPHA5, BNC2, KLHL24, CUX1
